# Hypoplastic fingernail

Organism: Homo sapiens
Source: DisGeNET, all sources
Class: Finding

Score 0.1 to 0.3 (30):
ATP6V1B2, COL11A1, COL11A2, GJB2, RBPJ, KCNH1, LBR, MSX1, NOTCH1, ROR2, PLAGL1, PLEC, RPS6KA3, SHOX, TFAP2A, KAT6A, IKBKG, PTDSS1, WASHC5, HUWE1, GJB6, PIGN, CCDC22, MBTPS2, DLL4,
HYMAI, ARHGAP31, DOCK6, BMPER, EOGT

UMLS: C1856786
